Colon_Grade06_20genes
Homo sapiens, GeneSigDB

Table 1c. Expression and P values for most Wnt/B-catenin pathway genes

Tissue: Colon
Study organism: Human
Platform: Custom cDNA Array
Source paper: PMID 16397240, Table1c1

Genes (16):
- ADAR (adenosine deaminase RNA specific)
- AXIN1 (axin 1)
- BTRC (beta-transducin repeat containing E3 ubiquitin protein ligase)
- CCND1 (cyclin D1)
- CSNK1A1 (casein kinase 1 alpha 1)
- CSNK2A1 (casein kinase 2 alpha 1)
- CTBP1 (C-terminal binding protein 1)
- CTNNB1 (catenin beta 1)
- EIF4E (eukaryotic translation initiation factor 4E)
- FRAT1 (FRAT regulator of Wnt signaling pathway 1)
- FZD1 (frizzled class receptor 1)
- MAP3K7 (mitogen-activated protein kinase kinase kinase 7)
- MYC (MYC proto-oncogene, bHLH transcription factor)
- NLK (nemo like kinase)
- PPP2R3B (protein phosphatase 2 regulatory subunit B''beta)
- WNT1 (Wnt family member 1)
